Organism: Macaca mulatta
Source: Gene Ontology annotations
Aspect: biological process
Evidence codes: IEA electronic annotation

Genes annotated directly (1):
- GFUS (GDP-L-fucose synthase): involved in, IEA

Further genes annotated to more specific terms (25):
- CMAS (cytidine monophosphate N-acetylneuraminic acid synthetase)
- FCSK (fucose kinase)
- FUOM (fucose mutarotase)
- GFPT1 (glutamine--fructose-6-phosphate transaminase 1)
- GFPT2 (glutamine-fructose-6-phosphate transaminase 2)
- GMDS (GDP-mannose 4,6-dehydratase)
- GMPPA (GDP-mannose pyrophosphorylase A)
- GMPPB (GDP-mannose pyrophosphorylase B)
- GNE (glucosamine (UDP-N-acetyl)-2-epimerase/N-acetylmannosamine kinase)
- GNPDA1 (glucosamine-6-phosphate deaminase 1)
- GNPDA2 (glucosamine-6-phosphate deaminase 2)
- GNPNAT1 (glucosamine-phosphate N-acetyltransferase 1)
- HK1 (hexokinase 1)
- MPI (mannose phosphate isomerase)
- NAGK (N-acetylglucosamine kinase)
- NANP (N-acetylneuraminic acid phosphatase)
- NANS (N-acetylneuraminate synthase)
- PGM3 (phosphoglucomutase 3)
- PMM1 (phosphomannomutase 1)
- PMM2 (phosphomannomutase 2)
- SLC35C1 (solute carrier family 35 member C1)
- UAP1 (UDP-N-acetylglucosamine pyrophosphorylase 1)
- UAP1L1 (UDP-N-acetylglucosamine pyrophosphorylase 1 like 1)
- UGDH (UDP-glucose 6-dehydrogenase)
- UXS1 (UDP-glucuronate decarboxylase 1)

GO term: nucleotide-sugar biosynthetic process
The chemical reactions and pathways resulting in the formation of nucleotide-sugars, any nucleotide-carbohydrate in which the distal phosphoric residue of a nucleoside 5'-diphosphate is in glycosidic linkage with a monosaccharide or monosaccharide derivative.
Identifier: GO:0009226
Synonyms: nucleotide-sugar anabolism; nucleotide-sugar biosynthesis; nucleotide-sugar formation; nucleotide-sugar synthesis
Parent terms: is a nucleotide-sugar metabolic process; is a carbohydrate derivative biosynthetic process; is a nucleoside phosphate biosynthetic process
Child terms with annotated genes: UDP-N-acetylglucosamine biosynthetic process (10); CMP-N-acetylneuraminate biosynthetic process (4); UDP-glucuronate biosynthetic process (1); GDP-mannose biosynthetic process (6); UDP-D-xylose biosynthetic process (1); CMP-keto-3-deoxy-D-manno-octulosonic acid biosynthetic process (1); GDP-L-fucose biosynthetic process (5)
